HP_SMALL_FOREHEAD
Homo sapiens, MSigDB 2026.2.Hs, Human Phenotype Ontology

Small forehead. The presence of a forehead that is abnormally small. [https://orcid.org/0000-0002-0736-9199]

Exact source: HP:0000350

Members (18):
ATP6V1E1 BCKDK CDK5 DMXL2 IFT57 INTS11 KATNB1 KDM5C KLHL20 MAB21L1 NAA20 NDE1 NGLY1 PIGN RELN SNX14 TFAP2A WSB2
